Impaired Sperm Penetration Of Zona Pellucida MP:0030976
Mus musculus, Enrichr library MGI Mammalian Phenotype Level 4 2024

Set type: genes associated with a phenotype
Resource: http://www.informatics.jax.org/

Genes (13):
Fyn, Dkkl1, Tnp2, Kif9, Smcp, Grid2, Apob, Kmt2e, Sycp3, Dnah1, Prnd, Catsper1, Prss21
